vinclozolin
Homo sapiens, Harmonizome dataset CTD Gene-Chemical Interactions

A racemate comprising equimolar amounts of (R)- and (S)-vinclozolin. A fungicide used mainly on oilseed rape, vines, fruit and vegetables to control Botrytis, Sclerotinia and Monilia spp. (Chemical Entities of Biological Interest Ontology, CHEBI_9986)

Link: http://ctdbase.org/detail.go?type=chem&acc=C025643
Set type: chemical
Association: gene-chemical associations by manual literature curation
Measurement: association by literature curation

Genes (35):
ACTB, AKAP4, ALDH2, ALDH3A2, AR, CISH, CYP11A1, CYP19A1, CYP1A1, CYP1A2, CYP2E1, CYP3A4, DNMT1, DNMT3B, DNMT3L, ESR1, ESR2, FSHB, H19, KLK3, LHB, MDH2, MEG3, MEST, NAA50,
NR1I2, NR3C2, PDIA3, PEBP1, PEG3, PGR, RELA, SNRPN, TPO, TSHB
